Organism: Homo sapiens
Source: Harmonizome dataset DGIdb Drug Targets 2026
Set type: drug
Association: protein-drug associations by data aggregation and curation
Measurement: association by data aggregation

Genes (16):
- GUCY2C (guanylate cyclase 2C)
- TUBA1C (tubulin alpha 1c)
- TUBB2B (tubulin beta 2B class IIb)
- TUBA3E (tubulin alpha 3e)
- TUBA3C (tubulin alpha 3c)
- TUBB4A (tubulin beta 4A class IVa)
- TUBA4A (tubulin alpha 4a)
- TUBB3 (tubulin beta 3 class III)
- TUBB6 (tubulin beta 6 class V)
- TUBB8 (tubulin beta 8 class VIII)
- TUBA1B (tubulin alpha 1b)
- TUBB4B (tubulin beta 4B class IVb)
- TUBA1A (tubulin alpha 1a)
- TUBB2A (tubulin beta 2A class IIa)
- TUBB1 (tubulin beta 1 class VI)
- TUBB (tubulin beta class I)

Gene list: INDUSATUMAB VEDOTIN
Link: https://dgidb.org/results?searchType=drug&searchTerms=INDUSATUMAB VEDOTIN
